Relations of Homo sapiens GRM8 in MSigDB transcription factor motif sets, through Pathway Commons

GRM8 has its expression controlled by ALX1; AR; ESRRA; HOXA9; HSF1; MEF2A; MEIS1; POU2F1; TAL1; TCF3; TRAF4; VSX1.